Disease: mitochondrial complex IV deficiency nuclear type 11
Species: Rattus norvegicus
Database: Rat Genome Database disease ontology annotations
Description: A COX deficiency, benign infantile mitochondrial myopathy that has material basis in homozygous mutation in the COX20 gene on chromosome 1q44.
Identifier: DOID:0070497
Synonyms: COX20-RELATED CONDITION; MC4DN11
Parent terms: is a autosomal recessive disease; is a COX deficiency, benign infantile mitochondrial myopathy
Evidence codes: ISO sequence orthology

Genes annotated directly (1):
- Cox20 (cytochrome c oxidase assembly factor COX20): ISO from OMIM; ISO from ClinVar PMID:25741868
